Organism: Homo sapiens
Source: Harmonizome dataset Pathway Commons Protein-Protein Interactions
Set type: interacting protein
Association: protein-protein associations from low-throughput or high-throughput protein-protein interaction data
Measurement: association by data aggregation

Genes (1308):
AARS1, ABCD1, ABCE1, ABCF1, ACACA, ACADM, ACAT1, ACLY, ACO2, ACOT13, ACOT8, ACOX1, ACP1, ACSM3, ACTA2, ACTB, ACTBL2, ACTC1, ACTG1, ACTG2, ACTN1, ACTN2, ACTN3, ACTN4, ACTR2,
ACTR3, ADAMTSL4, ADK, AFDN, AFG3L2, AGFG1, AGL, AGO1, AGO2, AGO3, AGPAT5, AHCY, AHNAK, AIFM1, AIMP1, AIMP2, AK2, AKR1C1, AKR7A2, ALAD, ALB, ALDH18A1, ALDH1B1, ALDH1L2, ALDH2,
ALDH3A2, ALDH9A1, ALDOA, ALDOC, ALYREF, AMPD1, ANK2, ANKHD1, ANKRD17, ANP32B, ANXA1, ANXA2, ANXA4, ANXA7, AP1B1, AP2A1, AP2A2, AP2B1, AP2M1, AP2S1, AP3B1, APEH, APOBEC3B, APOBEC3C, APOE,
APRT, ARCN1, ARF1, ARF5, ARF6, ARHGAP4, ARHGEF1, ARHGEF2, ARHGEF7, ARL2, ARPC3, ARPC4, ASNS, ATAD1, ATAD3A, ATAD3C, ATG3, ATG4A, ATG4B, ATG7, ATL3, ATP1A1, ATP1A2, ATP1A3, ATP1A4,
ATP2A1, ATP2A2, ATP2A3, ATP2B1, ATP2B2, ATP2B3, ATP2B4, ATP4A, ATP5F1A, ATP5F1B, ATP5F1C, ATP5ME, ATP5MG, ATP5PO, ATP6V1A, ATP6V1B2, ATP6V1H, ATXN10, ATXN2L, BABAM2, BAG2, BAG4, BAG6, BAZ1B, BCKDHA,
BEND5, BLOC1S1, BLVRB, BMP2K, BOLA2, BRIX1, BROX, BUB3, BYSL, BZW2, C18orf32, C1QBP, CACYBP, CAD, CALML5, CALR, CAMK2D, CAND1, CANX, CAP1, CAPN1, CAPN2, CAPNS1, CAPRIN1, CAPZA1,
CAPZB, CARD9, CARM1, CARS1, CAT, CBL, CBR3, CBX3, CCAR1, CCT2, CCT3, CCT4, CCT5, CCT6A, CCT7, CCT8, CD2AP, CDC37, CDC5L, CDK1, CDK4, CELF2, CFL1, CHCHD3, CHD4,
CHI3L1, CHMP2A, CHMP4B, CHTOP, CIRBP, CIZ1, CKAP4, CKAP5, CKB, CLGN, CLIC1, CLIC2, CLIC5, CLINT1, CLNS1A, CLTA, CLTB, CLTC, CLTCL1, CNBP, CNN2, CNOT1, CNOT10, CNOT11, CNOT3,
COASY, COLGALT1, COMT, COPA, COPB1, COPB2, COPE, COPG1, COPG2, CORO1B, CORO1C, CORO7, COXFA4, CPNE1, CPSF6, CPSF7, CPT1A, CRKL, CSDE1, CSE1L, CSNK1A1, CSNK2A1, CSNK2A2, CSNK2B, CSTB,
CSTF3, CTPS1, CTPS2, CTSA, CTSD, CTSH, CUL3, CUL4A, CUL4B, CUL5, CYFIP1, CYFIP2, CYP2C8, CYP4Z2P, CYRIA, CYRIB, DAB2, DAP3, DARS1, DAZAP1, DBN1, DCD, DCTN2, DDB1, DDOST,
DDX1, DDX17, DDX18, DDX20, DDX21, DDX39B, DDX3X, DDX42, DDX47, DDX5, DDX6, DECR1, DENND3, DGAT2L7P, DHCR24, DHCR7, DHX15, DHX16, DHX30, DHX8, DHX9, DIAPH1, DIMT1, DLAT, DLD,
DLST, DNAJA1, DNAJA2, DNAJB1, DNAJC10, DNAJC7, DNAJC9, DNM1, DNM1L, DNM2, DNM3, DNMT1, DOCK7, DOCK8, DOK1, DPYSL2, DRG1, DSC2, DSG1, DSP, DUT, DYNC1H1, DYNC1I2, DYNC1LI2, DYNLL1,
EBNA1BP2, ECH1, ECPAS, EDC4, EEF1A1, EEF1A2, EEF1B2, EEF1D, EEF1E1, EEF1G, EEF2, EFTUD2, EIF2S1, EIF2S3, EIF3A, EIF3B, EIF3C, EIF3D, EIF3E, EIF3F, EIF3H, EIF3I, EIF3K, EIF3L, EIF4A1,
EIF4A2, EIF4A3, EIF4E, EIF4G1, EIF4G2, EIF4G3, EIF4H, EIF5, EIF5A, EIF5A2, EIF5B, ELAVL1, ELMO2, EMD, EMG1, ENO1, ENO2, EPB41, EPDR1, EPN1, EPPK1, EPRS1, EPS15, EPS15L1, ERGIC3,
ERH, ERLIN1, ERLIN2, ESD, ESYT1, ESYT2, ETF1, EWSR1, EXOC5, EXOSC2, EXOSC9, EZR, F7, F8, FAF1, FAF2, FAM91A1, FAR1, FARSB, FASN, FAU, FBL, FBXO6, FDFT1, FEN1,
FERMT3, FKBP4, FKBP8, FLCN, FLG2, FLNA, FLNB, FLNC, FLOT1, FLOT2, FN1, FNIP1, FOXK1, FOXK2, FSCN1, FTSJ3, FUBP1, FUBP3, FUS, FYCO1, G3BP1, G6PD, GABARAP, GABARAPL1, GABARAPL2,
GALE, GALK1, GANAB, GAPDH, GAR1, GARS1, GCN1, GDI2, GFAP, GFPT1, GFPT2, GLRX3, GLUD1, GMDS, GMPS, GNA12, GNA13, GNAI2, GNAI3, GNAL, GNAO1, GNAS, GNAT3, GNB1L, GOLGA7,
GP1BB, GPC6, GRB2, GRK2, GRK3, GRWD1, GSN, GSTK1, GSTO1, GSTP1, GTF2B, GTF2I, GTPBP4, GYG1, GYS1, H1-10, H1-2, H1-4, H1-5, H2AC1, H2AC12, H2AC13, H2AC14, H2AC19, H2AC20,
H2AC25, H2AC4, H2AC6, H2AC7, H2AJ, H2AZ2, H2BC11, H2BC12L, H2BC13, H2BC21, H3-4, H4C6, HACD3, HADHA, HADHB, HARS1, HAT1, HBA2, HBE1, HBG1, HBG2, HBZ, HDAC1, HEATR1, HEATR3,
HIP1, HIP1R, HIRIP3, HK2, HMGA1, HMGB1, HMGB2, HNRNPA0, HNRNPA1, HNRNPA2B1, HNRNPA3, HNRNPAB, HNRNPC, HNRNPCL1, HNRNPD, HNRNPDL, HNRNPF, HNRNPH1, HNRNPH2, HNRNPH3, HNRNPK, HNRNPL, HNRNPM, HNRNPR, HNRNPU,
HNRNPUL1, HNRNPUL2, HP1BP3, HPRT1, HSD17B10, HSD17B4, HSP90AA1, HSP90AA2P, HSP90AA4P, HSP90AB1, HSP90AB2P, HSP90AB4P, HSP90B1, HSPA1B, HSPA1L, HSPA4, HSPA4L, HSPA5, HSPA6, HSPA7, HSPA8, HSPA9, HSPB1, HSPD1, HSPE1,
HSPG2, HSPH1, IARS1, IDH1, IDH2, IDI1, IGF2BP1, IGF2BP2, IGF2BP3, IGF2R, IGHG1, IGHG2, IGHM, IGKV1-5, IKBIP, IKBKB, IKBKG, ILF2, ILF3, ILK, ILKAP, IMMT, IMPDH2, INPPL1, IPO4,
IPO5, IPO7, IPO8, IPO9, IQCB1, IQGAP1, IQGAP2, IQSEC1, IRS4, IST1, ITGA4, ITGA5, ITGAV, ITGB1, ITGB2, ITSN2, JUP, KANK2, KARS1, KBTBD6, KCTD12, KEAP1, KHDRBS1, KHSRP, KIDINS220,
KIF2C, KIF5A, KIF5B, KIF5C, KLC1, KLHL12, KPNA2, KPNB1, KRT1, KRT10, KRT13, KRT14, KRT16, KRT17, KRT18, KRT19, KRT2, KRT24, KRT27, KRT3, KRT31, KRT4, KRT5, KRT6A, KRT6B,
KRT6C, KRT71, KRT75, KRT76, KRT77, KRT8, KRT82, KRT9, KTN1, KYAT3, LANCL1, LARP1, LARS1, LASP1, LCP1, LDHA, LDHB, LETM2, LGALS1, LGALS3BP, LGALS7B, LGMN, LMAN2, LMNA, LMNB1,
LONP1, LPCAT1, LPCAT2, LRBA, LRPPRC, LRRC47, LRRC59, LRRC8C, LSM12, LSM2, LSM3, LTV1, LYAR, LYPLA1, LYPLA2, M6PR, MACF1, MACROD1, MACROH2A1, MAP1A, MAP1B, MAP1LC3A, MAP1S, MAP4, MAP7D1,
MAPK1, MAPRE1, MARS1, MAT2A, MATR3, MBNL1, MCCC2, MCM2, MCM3, MCM4, MCM5, MCM6, MCM7, MDH2, MDN1, MEMO1, MIF, MOGS, MOV10, MPP1, MRPL13, MRPL19, MRPL43, MRPS11, MRPS14,
MRPS22, MRPS23, MRPS28, MRPS34, MRPS6, MRTO4, MSH2, MSH6, MSN, MTA2, MTAP, MTHFD1, MTHFD1L, MTREX, MYBBP1A, MYCBP2, MYH10, MYH9, MYL12B, MYL4, MYL6, MYO18A, MYO1B, MYO1E, MYO1F,
NAA15, NAA38, NACA, NAP1L1, NAPA, NAPG, NARS1, NAT10, NBR1, NCAPG, NCBP1, NCKAP1L, NCOA5, NCOA7, NCSTN, NDUFA2, NDUFA5, NDUFA9, NDUFS1, NDUFS3, NDUFV2, NECAP2, NEDD4, NEDD8, NEFH,
NEK1, NEK9, NFKB1, NHP2, NIBAN1, NIF3L1, NIPSNAP1, NIPSNAP2, NME1, NOMO1, NONO, NOP56, NOP58, NPM1, NQO1, NRDC, NSF, NSMAF, NSUN2, NTPCR, NUCLEOLIN, NUDC, NUDT1, NUDT21, NUP155,
NUP205, NUP210, NUP214, NUP88, NUP93, NXF1, OAT, OGDH, OGDHL, OLA1, OPLAH, OTULINL, PA2G4, PABPC1, PABPC3, PABPC4, PABPN1, PAFAH1B2, PAFAH1B3, PAICS, PARP1, PCBD1, PCBP1, PCBP2, PCM1,
PCMT1, PCNA, PDAP1, PDCD10, PDCD5, PDCD6, PDCD6IP, PDHA1, PDHB, PDIA3, PDIA6, PDLIM5, PDXK, PEF1, PELP1, PES1, PFDN2, PFKL, PFKP, PFN1, PFN2, PGAM2, PGAM5, PGK1, PHB1,
PHB2, PHF5A, PHGDH, PI4KA, PICALM, PIK3R2, PIN1, PIP, PKM, PKP1, PLAA, PLEC, PLIN3, PLOD1, PLOD2, PLOD3, PLS1, PLS3, PMVK, PNP, POF1B, POFUT2, POLD1, POLR1C, POLR2A,
POLR2C, PPA1, PPA2, PPAT, PPIA, PPID, PPIH, PPIL1, PPP1CA, PPP1CB, PPP1CC, PPP2CA, PPP2CB, PPP2R1A, PPP2R2A, PPP2R2B, PPT1, PRDX1, PRDX2, PRDX3, PRDX4, PRDX6, PRKACA, PRKACB, PRKAG1,
PRKAR2A, PRKCB, PRKCD, PRKCI, PRKDC, PRMT1, PRMT5, PRPF19, PRPF3, PRPF38B, PRPF39, PRPF4, PRPF6, PRPF8, PRPH, PRPS2, PRR4, PRRC2C, PSMA1, PSMA2, PSMA3, PSMA4, PSMA5, PSMA6, PSMA7,
PSMB1, PSMB2, PSMB3, PSMB5, PSMB6, PSMC3, PSMC4, PSMC5, PSMC6, PSMD1, PSMD11, PSMD12, PSMD13, PSMD14, PSMD2, PSMD3, PSMD6, PSMD7, PSMD9, PSME3, PSMG1, PSMG2, PTBP1, PTGES3, PTK2B,
PTPN11, PTPN23, PUF60, PUM1, PURA, PWP1, PXN, PYCR1, QARS, QKI, QPCT, RAB10, RAB11B, RAB15, RAB1A, RAB33B, RAB35, RAB39A, RAB5C, RAB7A, RAC1, RAC2, RACK1, RAE1, RALY,
RAN, RANBP1, RANBP3, RANBP6, RAP1B, RAP2B, RARS1, RASSF1, RASSF5, RAVER1, RBBP4, RBBP6, RBM12, RBM12B, RBM14, RBM15, RBM15B, RBM22, RBM3, RBM34, RBM39, RBM4, RBMX, RBMXL2, RCBTB1,
RCC1, RCC2, RCN2, RDX, RFC4, RNH1, RNPEP, RNPS1, RO60, RPA1, RPA2, RPL10, RPL10A, RPL10L, RPL11, RPL12, RPL13, RPL13A, RPL14, RPL15, RPL17, RPL18, RPL18A, RPL19, RPL21,
RPL22, RPL23, RPL23A, RPL24, RPL26, RPL27, RPL27A, RPL28, RPL29, RPL3, RPL30, RPL31, RPL32, RPL35, RPL36, RPL38, RPL4, RPL5, RPL6, RPL7, RPL7A, RPL8, RPLP0, RPLP1, RPLP2,
RPN1, RPS10, RPS11, RPS13, RPS14, RPS15, RPS15A, RPS16, RPS17, RPS18, RPS19, RPS2, RPS20, RPS21, RPS23, RPS24, RPS25, RPS26, RPS27, RPS28, RPS3, RPS3A, RPS4X, RPS5, RPS6,
RPS6KA1, RPS6KA2, RPS6KA3, RPS7, RPS8, RPS9, RPSA, RPTN, RRM1, RRP1, RSL1D1, RSU1, RTCB, RTRAF, RUVBL1, RUVBL2, S100A11, S100A16, S100A7, S100A8, S100A9, SAFB, SAFB2, SAMHD1, SAR1A,
SAR1B, SART3, SCAMP3, SCAP, SCCPDH, SCFD2, SCRIB, SCYL1, SDCBP, SDHA, SDHB, SEC22B, SEC23A, SEC23B, SEC24A, SEC24B, SEC24C, SEC31A, SEC61A1, SEC61B, SEC63, SEPHS1, SEPTIN2, SEPTIN7, SEPTIN9,
SERBP1, SERPINB13, SERPINB2, SERPINB3, SERPINB4, SERPINB8, SERPINH1, SET, SF1, SF3A1, SF3A3, SF3B1, SF3B3, SFN, SFPQ, SFXN3, SH3BP1, SIPA1, SIRT7, SLC1A5, SLC25A1, SLC25A12, SLC25A13, SLC25A24, SLC25A3,
SLC25A5, SLC25A6, SLC2A1, SLC3A2, SLC7A5, SLIRP, SMAP2, SMARCA4, SMARCA5, SMARCB1, SMARCC2, SMCHD1, SNAP23, SND1, SNRNP200, SNRNP70, SNRPA, SNRPA1, SNRPB, SNRPC, SNRPD1, SNRPD2, SNRPD3, SNRPE, SNRPF,
SNRPG, SNU13, SNX3, SPTAN1, SPTBN1, SQOR, SQSTM1, SRI, SRM, SRP14, SRP9, SRPRA, SRPX, SRRM2, SRRT, SRSF1, SRSF10, SRSF2, SRSF3, SRSF4, SRSF5, SRSF6, SRSF7, SRSF9, SSB,
SSBP1, SSR4, SSRP1, ST13, STAT3, STAT5B, STBD1, STIP1, STK3, STK4, STMN1, STOM, STON2, STRBP, STX4, STXBP2, STXBP3, SUB1, SUMO1, SUMO2, SUMO3, SUN2, SUPT16H, SUPT5H, SURF4,
SWAP70, SYK, SYNCRIP, TAF15, TAGLN2, TARDBP, TARS1, TBC1D15, TBC1D2B, TCERG1, TCP1, TECR, TENM3, TEX10, TF, TFAM, TFG, TFRC, TGM1, TGM2, THOC6, TIA1, TIAL1, TIMM50, TK1,
TKT, TLN1, TMED10, TMEM160, TMPO, TNPO1, TNPO2, TNRC6B, TOMM34, TOP1, TOP2A, TPM3, TPP1, TPR, TRA2A, TRAP1, TRIM21, TRIM28, TRIM41, TRIP13, TTC9C, TTLL12, TUBA1C, TUBA3C, TUBA4A,
TUBAL3, TUBB, TUBB1, TUBB2A, TUBB3, TUBB4A, TUBB4B, TUBB6, TUBB8, TUFM, TXN, TYMS, U2AF1, U2AF2, U2SURP, UBA1, UBA52, UBA7, UBAP2L, UBC, UBE2L3, UBE2M, UBE2N, UBE3C, UBL5,
UCK2, UGP2, UPF1, UQCRC2, USP15, USP39, UTP18, VAMP8, VAPA, VARS1, VASP, VCAM1, VCL, VCP, VDAC1, VDAC2, VIM, VPS26A, VPS28, VPS35, VTA1, VTN, WARS1, WASHC5, WBP2,
WDR11, WDR36, WDR45B, WDR77, XPO1, XPO4, XPO5, XPO7, XPOT, XRCC4, XRCC5, XRCC6, XRN2, YAE1, YARS1, YBX1, YES1, YLPM1, YTHDC2, YTHDF2, YWHAB, YWHAE, YWHAG, YWHAH, YWHAQ,
YWHAZ, ZCCHC8, ZMPSTE24, ZNF326, ZNF638, ZW10, ZWILCH, ZYX

Set: GART
phosphoribosylglycinamide formyltransferase, phosphoribosylglycinamide synthetase, phosphoribosylaminoimidazole synthetase. The protein encoded by this gene is a trifunctional polypeptide. It has phosphoribosylglycinamide formyltransferase, phosphoribosylglycinamide synthetase, phosphoribosylaminoimidazole synthetase activity which is required for de novo purine biosynthesis. This enzyme is highly conserved in vertebrates. Alternative splicing of this gene results in two transcript variants encoding different isoforms. [provided by RefSeq, Jul 2008] (NCBI Entrez Gene Database, 2618)
Link: http://www.ncbi.nlm.nih.gov/gene/2618
